Organism: Homo sapiens
Source: ChEA3 tissue library, innate immunity
Content: genes co-expressed with the factor in samples of this tissue

Co-expressed genes (300):
RP11-710M11.1, HRAS, NPFF, PHKG1, MRNIP, RP4-583P15.15, CCDC152, TMEM200B, NENF, SAMD11, GADD45GIP1, FOXH1, RNASEK-C17orf49, NDUFS6, MCRIP1, FAM50A, TFPT, RPL3P4, SCX, CLVS1, RP11-435I10.4, RP13-512J5.1, MZT2B, B3GALT6, TMEM79,
MMACHC, COPS9, CTD-2192J16.22, STARD10, DAPK3, ZNF579, PMFBP1, MRPL23, CFD, ZNF358, RP11-315D16.2, FAAP20, BGLAP, TREH, ANKDD1A, FAM161B, BCL7C, CNTD1, INAFM1, POLR2L, CAPN12, ETFB, ARFGAP1, BUD31, GTF2IRD1P1,
MCRIP2, ELMO3, C1QTNF12, CST6, TSR3, NICOL1, WASH3P, NDUFB11, SWI5, XAB2, TCAP, CTC-260F20.3, IFI27L2, IFITM10, CEMP1, BMP8A, CDC34, CLEC3B, MAP2K2, EVA1B, TNNC2, ZFPM1, TMEM265, EDF1, TSSC4,
AKAP8L, AURKAIP1, LENG9, DNASE1L2, AP003419.11, VPS4A, MRPL54, S100A4, FKBP2, DNLZ, BRMS1, MFSD6L, TPGS1, ZSCAN5DP, SLC5A2, LAGE3, NSUN5P2, CLTB, MSRB2, NANOS3, PET100, ZGLP1, EEF1D, STUB1, LRRC23,
RP9P, ZNF593, C1orf50, SURF2, NDUFA13, ATP5F1E, ARMCX7P, NDUFA11, TEN1-CDK3, RP11-178C3.1, SNORC, PQBP1, C1QTNF4, USE1, KCNK7, UBXN11, ELOB, TREX2, GFER, CHMP2A, PHPT1, RSPH9, SCNN1D, MRPL20, RPS4Y1,
LTC4S, CCDC12, CTU1, SNX22, SDHAF2, SEM1, COX4I1, LAMTOR4, SAT2, CORT, AC110615.1, PTOV1, RP9, RP11-367E12.4, PTDSS2, AAMDC, SPATA2L, PPAN, NOSIP, GS1-393G12.13, ROMO1, DENND6B, CCDC124, ZNF205, TRAPPC2L,
TRPC2, CYBA, GAMT, MRPL41, RPLP2, ATP6V1C2, ATOX1, MRPL28, DPP7, SPRN, JOSD2, TRMU, CENPB, ZNF428, MBD3, FBXL15, NOXA1, ATP5F1D, HOMER3, BAD, SERTAD1, TUSC2, LYSMD4, SETD6, ATP5ME,
MRPS17, ANAPC11, AC006011.4, C1QA, EMILIN3, EXOSC4, SARNP, MOB2, NFKBIL1, FXYD1, LAMTOR2, RPL7P18, NOP53, RP11-134F2.8, CRYGS, PMS2CL, TMUB1, RFXANK, EIF4EBP3, COMMD6, TECRP1, FAM3D, TMEM160, ASPSCR1, TNFRSF18,
RPS9, COA8, SLC25A18, MRPL52, A1BG, AK1, NUDT14, IGFLR1, MAD1L1, COX6B1, OR2AT1P, STX8, BLOC1S1, RP11-434D12.1, FXYD5, LENG1, MRGBP, CST3, GPATCH3, SLC5A10, THAP3, HSD17B14, HCST, MIB2, PSCA,
GUK1, CLEC11A, TRAPPC6A, SLX9, CFAP410, MVD, TRNAU1AP, NSMCE1, FIS1, WASH6P, SNF8, RAD9A, AP2S1, RPL17-C18orf32, COX6C, UBE2J2, MGMT, RPL36AL, MZT2A, ARL6IP4, WASHC1, RASA4B, MNMIP1, CISD3, SLC12A5,
MRPL27, GABARAP, PFDN5, EMP3, RP11-81A22.5, SCAND1, RPS19, NUDT1, EMG1, NDUFAF8, LIN37, SREK1IP1, OGFOD3, SIRT6, TEX29, CCDC61, CD320, NPDC1, RPL13, EGLN2, PPT2-EGFL8, WDR13, MICOS10, B3GNT9, TXNL4A,
DUSP23, ZNF580, SULT1A3, CTSF, UQCC2, C7orf25, RNASE1, RP3-336K20__B.2, SERPINB6, YIPF2, FZR1, LMAN2, RPL36, VPS18, S100A6, LY6K, COX7A1, UBA52, TMEM222, MICOS13, CCM2, RHBDD3, TMSB10, RRP1, OTOA

Transcription factor: NKX6-2 (NK6 homeobox 2)
